Organism: Homo sapiens
Source: Enrichr library Orphanet Augmented 2021
Set type: genes associated with a disease
Resource: http://www.orphadata.org/

Genes (106):
- DDX12P (DEAD/H-box helicase 12, pseudogene)
- PTBP1 (polypyrimidine tract binding protein 1)
- PPM1G (protein phosphatase, Mg2+/Mn2+ dependent 1G)
- PES1 (pescadillo ribosomal biogenesis factor 1)
- NUDT1 (nudix hydrolase 1)
- PPIH (peptidylprolyl isomerase H)
- TINF2 (TERF1 interacting nuclear factor 2)
- SNRPB (small nuclear ribonucleoprotein polypeptides B and B1)
- WRAP53 (WD repeat containing antisense to TP53)
- EIF3D (eukaryotic translation initiation factor 3 subunit D)
- THOC6 (THO complex subunit 6)
- KARS1 (lysyl-tRNA synthetase 1)
- RRP9 (ribosomal RNA processing 9, U3 small nucleolar RNA binding protein)
- FANCA (FA complementation group A)
- FANCG (FA complementation group G)
- TERT (telomerase reverse transcriptase)
- EIF5A (eukaryotic translation initiation factor 5A)
- TRMT1 (tRNA methyltransferase 1)
- AURKB (aurora kinase B)
- TRAF2 (TNF receptor associated factor 2)
- MCM7 (minichromosome maintenance complex component 7)
- CSTF2 (cleavage stimulation factor subunit 2)
- CHAF1A (chromatin assembly factor 1 subunit A)
- BOLA2B (bolA family member 2B)
- LIG1 (DNA ligase 1)
- DHX37 (DEAH-box helicase 37)
- CDCA8 (cell division cycle associated 8)
- CDCA4 (cell division cycle associated 4)
- TWNK (twinkle mtDNA helicase)
- ACD (ACD shelterin complex subunit and telomerase recruitment factor)
- PARN (poly(A)-specific ribonuclease)
- CTU2 (cytosolic thiouridylase subunit 2)
- DDX39A (DExD-box helicase 39A)
- TRAIP (TRAF interacting protein)
- NOC2L (NOC2 like nucleolar associated transcriptional repressor)
- BYSL (bystin like)
- NCAPD2 (non-SMC condensin I complex subunit D2)
- RECQL4 (RecQ like helicase 4)
- NOB1 (NIN1 (RPN12) binding protein 1 homolog)
- FEN1 (flap structure-specific endonuclease 1)
- CDT1 (chromatin licensing and DNA replication factor 1)
- MCM5 (minichromosome maintenance complex component 5)
- ASF1B (anti-silencing function 1B histone chaperone)
- RNASEH2A (ribonuclease H2 subunit A)
- HASPIN (histone H3 associated protein kinase)
- IPO4 (importin 4)
- EFTUD2 (elongation factor Tu GTP binding domain containing 2)
- MTFP1 (mitochondrial fission process 1)
- E2F4 (E2F transcription factor 4)
- SHMT2 (serine hydroxymethyltransferase 2)
- LRR1 (leucine rich repeat protein 1)
- TOE1 (target of EGR1, exonuclease)
- RTEL1 (regulator of telomere elongation helicase 1)
- MTFR2 (mitochondrial fission regulator 2)
- BORA (BORA aurora kinase A activator)
- DPH2 (diphthamide biosynthesis 2)
- ALYREF (Aly/REF export factor)
- KIFC1 (kinesin family member C1)
- CDCA5 (cell division cycle associated 5)
- FARSA (phenylalanyl-tRNA synthetase subunit alpha)
- DUS3L (dihydrouridine synthase 3 like)
- POC1A (POC1 centriolar protein A)
- PCNA (proliferating cell nuclear antigen)
- RFC2 (replication factor C subunit 2)
- TACC3 (transforming acidic coiled-coil containing protein 3)
- DKC1 (dyskerin pseudouridine synthase 1)
- BOP1 (BOP1 ribosomal biogenesis factor)
- MRM1 (mitochondrial rRNA methyltransferase 1)
- AATF (apoptosis antagonizing transcription factor)
- MCM2 (minichromosome maintenance complex component 2)
- MYBL2 (MYB proto-oncogene like 2)
- HROB (homologous recombination factor with OB-fold)
- MCM3 (minichromosome maintenance complex component 3)
- TK1 (thymidine kinase 1)
- NPM3 (nucleophosmin/nucleoplasmin 3)
- SUV39H1 (SUV39H1 histone lysine methyltransferase)
- NOC4L (nucleolar complex associated 4 homolog)
- POLD1 (DNA polymerase delta 1, catalytic subunit)
- YDJC (YdjC chitooligosaccharide deacetylase homolog)
- NOP2 (NOP2 nucleolar protein)
- WDR46 (WD repeat domain 46)
- WDR4 (WDR4 tRNA N7-guanosine methyltransferase non-catalytic subunit)
- KIF22 (kinesin family member 22)
- NOP56 (NOP56 ribonucleoprotein)
- RFWD3 (ring finger and WD repeat domain 3)
- CDC45 (cell division cycle 45)
- SNRPA (small nuclear ribonucleoprotein polypeptide A)
- BCL2L12 (BCL2 like 12)
- TIMELESS (timeless circadian regulator)
- ORC1 (origin recognition complex subunit 1)
- EXOSC5 (exosome component 5)
- PPAN (peter pan homolog)
- CCDC137 (coiled-coil domain containing 137)
- RCC1 (regulator of chromosome condensation 1)
- FASTKD4 (FASTK mitochondrial RNA regulator 4)
- CHTF18 (chromosome transmission fidelity factor 18)
- USP39 (ubiquitin specific peptidase 39)
- POLA2 (DNA polymerase alpha 2, accessory subunit)
- SNRNP40 (small nuclear ribonucleoprotein U5 subunit 40)
- PA2G4 (proliferation-associated 2G4)
- NUP62 (nucleoporin 62)
- FBL (fibrillarin rRNA 2'-O-methyltransferase)
- XRCC6 (X-ray repair cross complementing 6)
- NR2C2AP (nuclear receptor 2C2 associated protein)
- C19orf48P (chromosome 19 open reading frame 48, pseudogene)
- CCDC86 (coiled-coil domain containing 86)

Gene set: Hoyeraal-Hreidarsson syndrome ORPHA:3322
